Organism: Homo sapiens
Source: miEAA, GO Annotations indirect mature

microRNAs (295):
hsa-miR-4483, hsa-miR-548am-3p, hsa-miR-196a-5p, hsa-miR-6868-5p, hsa-miR-4328, hsa-miR-371b-5p, hsa-miR-4313, hsa-miR-3173-3p, hsa-miR-7843-5p, hsa-miR-4282, hsa-miR-92b-3p, hsa-miR-548d-3p, hsa-miR-4530, hsa-miR-4277, hsa-miR-631, hsa-miR-4797-5p, hsa-miR-18a-5p, hsa-miR-7977, hsa-miR-3176, hsa-miR-4763-3p, hsa-miR-3664-3p, hsa-miR-3148, hsa-miR-98-3p, hsa-miR-6133, hsa-miR-20a-5p,
hsa-miR-6868-3p, hsa-miR-6837-5p, hsa-miR-548t-3p, hsa-miR-6127, hsa-miR-1249-5p, hsa-miR-1266-3p, hsa-miR-4632-5p, hsa-miR-211-5p, hsa-miR-580-5p, hsa-miR-3917, hsa-miR-23a-5p, hsa-miR-218-2-3p, hsa-miR-4732-3p, hsa-miR-1283, hsa-miR-98-5p, hsa-miR-27a-3p, hsa-miR-192-5p, hsa-miR-204-5p, hsa-miR-32-3p, hsa-miR-1237-3p, hsa-miR-3190-3p, hsa-miR-16-5p, hsa-miR-541-3p, hsa-miR-6819-5p, hsa-miR-515-5p,
hsa-miR-3922-3p, hsa-miR-510-3p, hsa-miR-548ac, hsa-miR-4468, hsa-miR-3126-3p, hsa-miR-3170, hsa-miR-92a-1-5p, hsa-miR-4436b-3p, hsa-miR-92a-2-5p, hsa-miR-766-3p, hsa-miR-92a-3p, hsa-miR-125a-5p, hsa-miR-5186, hsa-miR-1825, hsa-miR-4452, hsa-miR-23b-3p, hsa-miR-372-5p, hsa-miR-363-5p, hsa-miR-654-5p, hsa-miR-6808-5p, hsa-miR-6072, hsa-let-7f-1-3p, hsa-miR-3938, hsa-miR-6832-3p, hsa-miR-6756-5p,
hsa-miR-497-5p, hsa-miR-4639-5p, hsa-miR-6847-3p, hsa-miR-6797-5p, hsa-miR-605-3p, hsa-miR-5579-5p, hsa-miR-590-3p, hsa-miR-548z, hsa-miR-6514-3p, hsa-miR-324-5p, hsa-miR-3714, hsa-miR-3128, hsa-miR-4773, hsa-miR-548h-3p, hsa-miR-3190-5p, hsa-miR-93-3p, hsa-miR-1226-5p, hsa-miR-4275, hsa-miR-606, hsa-miR-335-5p, hsa-miR-4477b, hsa-miR-6771-3p, hsa-miR-4310, hsa-miR-744-5p, hsa-miR-3925-3p,
hsa-miR-6855-5p, hsa-miR-4518, hsa-miR-4470, hsa-miR-3926, hsa-miR-15a-5p, hsa-miR-761, hsa-miR-3155b, hsa-miR-149-3p, hsa-miR-29b-2-5p, hsa-miR-5583-3p, hsa-miR-4666a-3p, hsa-miR-214-5p, hsa-miR-6769b-5p, hsa-miR-4721, hsa-miR-1207-5p, hsa-miR-6891-3p, hsa-miR-6720-5p, hsa-let-7a-3p, hsa-miR-106b-5p, hsa-miR-3074-5p, hsa-let-7b-5p, hsa-miR-502-3p, hsa-miR-4443, hsa-miR-32-5p, hsa-miR-484,
hsa-miR-4311, hsa-miR-100-5p, hsa-miR-3612, hsa-miR-1266-5p, hsa-miR-7157-5p, hsa-miR-6737-5p, hsa-miR-449a, hsa-miR-6879-5p, hsa-miR-671-5p, hsa-miR-373-5p, hsa-miR-4533, hsa-miR-4279, hsa-miR-34c-5p, hsa-miR-4685-5p, hsa-miR-548s, hsa-miR-222-3p, hsa-miR-6748-5p, hsa-miR-670-5p, hsa-miR-548j-3p, hsa-miR-5692a, hsa-miR-548aq-3p, hsa-miR-6823-5p, hsa-miR-6510-5p, hsa-miR-6849-3p, hsa-miR-7161-5p,
hsa-miR-940, hsa-miR-4733-5p, hsa-miR-4668-3p, hsa-miR-548ah-3p, hsa-miR-223-3p, hsa-miR-4799-3p, hsa-miR-491-3p, hsa-miR-30a-5p, hsa-miR-616-5p, hsa-miR-365a-3p, hsa-miR-188-5p, hsa-miR-145-3p, hsa-miR-381-3p, hsa-miR-26b-5p, hsa-miR-371a-5p, hsa-miR-300, hsa-miR-149-5p, hsa-miR-377-5p, hsa-miR-1253, hsa-miR-7704, hsa-miR-4739, hsa-miR-6812-5p, hsa-miR-6515-5p, hsa-miR-3616-3p, hsa-miR-5006-3p,
hsa-miR-345-3p, hsa-miR-4777-5p, hsa-miR-93-5p, hsa-miR-6512-3p, hsa-miR-338-3p, hsa-miR-3613-3p, hsa-miR-623, hsa-miR-124-3p, hsa-miR-6730-5p, hsa-miR-34a-5p, hsa-miR-10a-3p, hsa-miR-548c-3p, hsa-miR-605-5p, hsa-miR-486-5p, hsa-miR-1248, hsa-miR-4755-5p, hsa-miR-1293, hsa-miR-186-3p, hsa-miR-4720-5p, hsa-miR-5197-3p, hsa-miR-29b-3p, hsa-miR-4324, hsa-miR-548bb-3p, hsa-miR-383-3p, hsa-let-7b-3p,
hsa-miR-29a-3p, hsa-miR-548ap-3p, hsa-miR-6785-5p, hsa-miR-449b-5p, hsa-miR-6893-3p, hsa-miR-155-5p, hsa-miR-4756-5p, hsa-miR-3619-5p, hsa-miR-4768-3p, hsa-miR-6893-5p, hsa-miR-5572, hsa-miR-6891-5p, hsa-miR-17-5p, hsa-miR-6883-5p, hsa-miR-7856-5p, hsa-miR-615-5p, hsa-miR-767-5p, hsa-miR-519e-5p, hsa-miR-1303, hsa-miR-548aj-3p, hsa-miR-539-5p, hsa-miR-5588-5p, hsa-miR-1976, hsa-miR-4524a-3p, hsa-miR-371b-3p,
hsa-miR-6735-5p, hsa-miR-548ae-3p, hsa-miR-548u, hsa-miR-5196-3p, hsa-miR-183-3p, hsa-miR-5701, hsa-miR-4793-5p, hsa-miR-501-3p, hsa-miR-125b-5p, hsa-miR-4728-5p, hsa-miR-6769a-5p, hsa-miR-3155a, hsa-miR-4684-5p, hsa-miR-22-3p, hsa-miR-650, hsa-miR-6838-5p, hsa-miR-6811-3p, hsa-miR-1227-3p, hsa-miR-26b-3p, hsa-miR-6130, hsa-miR-6129, hsa-miR-187-5p, hsa-miR-4715-3p, hsa-miR-221-3p, hsa-miR-4428,
hsa-miR-24-3p, hsa-miR-3202, hsa-miR-195-5p, hsa-miR-3180-5p, hsa-miR-6745, hsa-miR-370-3p, hsa-miR-548v, hsa-miR-340-5p, hsa-miR-615-3p, hsa-miR-4711-5p, hsa-miR-519d-5p, hsa-miR-4777-3p, hsa-miR-29c-3p, hsa-miR-214-3p, hsa-miR-340-3p, hsa-miR-140-3p, hsa-miR-215-5p, hsa-miR-6814-5p, hsa-miR-296-3p, hsa-miR-6742-5p, hsa-miR-6086, hsa-miR-571, hsa-miR-5681a, hsa-miR-497-3p, hsa-miR-365b-3p,
hsa-miR-7848-3p, hsa-miR-6766-5p, hsa-miR-4319, hsa-miR-488-3p, hsa-miR-584-3p, hsa-miR-4510, hsa-miR-1321, hsa-miR-548x-3p, hsa-miR-944, hsa-miR-15b-5p, hsa-miR-23b-5p, hsa-miR-424-5p, hsa-miR-3663-3p, hsa-miR-193b-3p, hsa-miR-548aa, hsa-miR-4284, hsa-miR-941, hsa-miR-5695, hsa-miR-6827-3p, hsa-miR-4432

microRNA set: anaphase-promoting complex (GO:0005680)
